PD241976
Homo sapiens, Probes & Drugs

Targets (4):
- KMT2A (lysine methyltransferase 2A): biochemical pActivity 5.0
- MEN1 (menin 1): biochemical pActivity 5.0
- GPR183 (G protein-coupled receptor 183): cellular pActivity 6.5
- AMPC: biochemical pActivity 6.15
